Organism: Aspergillus nidulans FGSC A4
Source: Gene Ontology annotations
Aspect: molecular function
Evidence codes: IBA biological aspect of ancestor; IEA electronic annotation

Genes annotated directly (2):
- ANIA_02215 (GRAM and VASt domain-containing protein): enables, IBA
- ANIA_03424 (oxysterol-binding protein related protein OSH3): enables, IEA

GO term: sterol transfer activity
Removes a sterol from a membrane or a monolayer lipid particle, transports it through the aqueous phase while protected in a hydrophobic pocket, and brings it to an acceptor membrane or lipid particle.
Identifier: GO:0120015
Synonyms: sterol carrier activity
Parent terms: is a lipid transfer activity
